# GOMF_PARACELLULAR_TIGHT_JUNCTION_CHANNEL_ACTIVITY

Organism: Homo sapiens
Source: MSigDB 2026.2.Hs, GO molecular function

paracellular tight junction channel activity

Members (7):
CLDN2, CLDN15, CLDN10, CLDN16, CLDN8, CLDN17, CLDN19

Exact source: GO:0160187
